ubiquitin-dependent glycoprotein ERAD pathway
Aspergillus nidulans FGSC A4, Gene Ontology annotations

An ERAD pathway whereby endoplasmic reticulum (ER)-resident glycoproteins are targeted for degradation. Includes differential processing of the glycoprotein sugar chains, retrotranslocation to the cytosol and degradation by the ubiquitin-proteasome pathway. A glycoprotein is a compound in which a carbohydrate component is covalently bound to a protein component.

Identifier: GO:0097466
Synonyms: ER-associated glycoprotein degradation; glycoprotein ERAD; gpERAD
Parent terms: is a glycoprotein catabolic process; is a ERAD pathway; is a response to glycoprotein
Aspect: biological process
Evidence codes: IBA biological aspect of ancestor

Genes annotated directly (1):
- ANIA_11163 (uncharacterized protein): involved in, IBA
